# DMBX1 (diencephalon/mesencephalon homeobox 1)

Organism: Homo sapiens
Source: DoRothEA, low-confidence levels D and E
Confidence scale: A (highest, curated) to E (lowest, predicted from motifs or co-expression)

Confidence E, negative mode of regulation (411):
ABCA4, ABCB7, ABCC9, ABCG1, ACKR3, ACSF2, ACTR3, ACVR1C, ADAR, AFTPH, AHCY, AKAP13, ALPK2, AMBRA1, AMY2B, ANKRD13B, ANO3, ANP32E, AOX1, APOB, APPL1, ARHGAP39, ARHGAP9, ATAD3C, ATMIN,
ATP12A, ATP13A4, ATP2B1, ATP8B4, BAALC, BCHE, BCKDHA, BDH1, BHLHE41, BNC1, C12orf76, C1orf226, C6orf118, C6orf62, C7orf25, CA6, CABLES1, CABP4, CADM2, CAMK4, CAMSAP3, CAND1, CBX7, CC2D1A, CCDC178,
CCDC88A, CCER1, CCNB1IP1, CCNL1, CCR2, CD36, CDK14, CEACAM16, CENPQ, CFAP92, CHAF1B, CHRM2, CHST5, CIDEC, CLIC6, CLIP4, CLRN3, CLVS1, COMMD1, COPZ1, CORO2B, CPNE2, CPQ, CREM, CRX,
CSMD1, CYRIB, DCTN1, DDX25, DDX60L, DEFB113, DENND1A, DENND2D, DHRS9, DICER1, DMD, DMRTC1, DMRTC1B, DNAH8, DTX4, DYNC1I2, ECHDC1, ECM2, EIF1, EIF3I, EIF4G2, EIF5A2, ELAPOR2, ELMO1, ELOVL6,
EMC3, EMC9, EML2, ENSA, ENTREP1, ENY2, EPAS1, EPB41L1, EPCIP, ERAP2, ERI3, ESRP2, EXOSC5, F2RL1, FBXL5, FBXO43, FBXO6, FCHSD2, FCRL2, FERD3L, FHAD1, FNDC5, FRYL, FSTL4, FURIN,
GABPA, GABRA1, GABRR3, GAL3ST3, GALNT6, GALNT8, GAPVD1, GC, GCOM1, GIT1, GLRX2, GNPDA1, GPBP1, GPHRA, GPR171, GPR19, GPRIN3, GRAMD1C, H1-4, H3C14, HABP2, HBQ1, HDAC7, HERC5, HINFP,
HIP1R, HIPK1, HLA-DRB1, HLA-DRB5, HLA-G, HPF1, HPS1, HROB, HYCC1, HYDIN, IAPP, IFNLR1, IFRD1, INAVA, INSL4, IPO7, IQCK, ISL1, JADE3, KAT14, KCNF1, KCNMB2, KCNMB3, KCNT2, KERA,
KIAA0930, KIAA1549L, KIZ, KLF7, KLHDC2, KPRP, KY, LARP7, LAX1, LEF1, LGI3, LHCGR, LIMA1, LIN7A, LINS1, LIPN, LMBR1, LMNB1, LRP4, LRRC36, LRRC40, LRRIQ1, LSM14A, LYG1, MAGED2,
MAJIN, MALL, MAP4K5, MAPKBP1, MARK3, MB, MECR, MEPE, MESD, METTL16, METTL21A, MGST2, MLC1, MLLT3, MPRIP, MRO, MT1X, MTCL1, MTG2, MTUS1, MYO16, NAALADL2, NAF1, NAPB, NAV2,
NET1, NMB, NOP2, NREP, NSD2, NTRK1, NUDCD3, NUP58, ODF2, OGA, OR13G1, OR1N1, OR2A5, OR2T10, OR4D11, OR5B17, OR6B3, OR8B8, OR9Q2, OTUD4, OTX1, PARD3, PARP15, PARP6, PCARE,
PCDH15, PCDHGA9, PCGF3, PDE1A, PDE6A, PDIK1L, PEX16, PEX5L, PFKP, PHF10, PHF8, PIK3CD, PIN4, PIWIL2, PKD2L1, PKHD1, PLRG1, PLS3, POLDIP3, POLR2H, PPDPFL, PPFIA4, PPM1N, PPP2R3A, PPP2R5B,
PRG4, PRKRIP1, PRMT9, PRPF38B, PRR16, PTPRS, PUS3, PYM1, PZP, QPCT, RAB13, RABGAP1L, RABGEF1, RALGAPA1, RALGDS, RASSF8, RDH12, RETREG2, RGMA, RGMB, RGR, RLBP1, RMND5B, RNF212B, RPL11,
RPL37A, RPUSD2, RRAD, RUMY1, RUMY2, RUMY3, RUMY4, SCNN1G, SCRN3, SDAD1, SEC13, SEC14L3, SEC22A, SEMA5B, SEMA6A, SERPINB10, SGPP2, SKIL, SLAIN1, SLC12A1, SLC12A6, SLC25A24, SLC25A43, SLC26A4, SLC2A11,
SLC35A1, SLC36A4, SLC71A2, SNHG28, SNX19, SNX31, SORL1, SOX13, SOX15, SP110, SPATA17, SRARP, SRCIN1, SRGAP2C, SRSF1, STARD6, STEAP4, STRIP1, SYBU, SYT10, TAS2R4, TAS2R60, TBC1D21, TBC1D5, TCEAL8,
TCN2, TDRD5, TENM2, TESPA1, TIPARP, TJP2, TLK2, TM9SF2, TMEM143, TMEM205, TMEM231, TMEM67, TMOD2, TMPRSS11E, TNFRSF21, TNK2, TNPO2, TNRC6A, TPM3, TPPP2, TSLIG3A, TSPAN8, TTLL1, TUBA8, TUBB,
TXNDC9, TYRP1, UBA1, UBTD2, USP54, USP8, VENTX, VGLL4, VPS13B, VPS35L, WDR74, XRN1, ZBTB14, ZBTB20, ZC3H8, ZDHHC22, ZIC4, ZMYM4, ZNF205, ZNF226, ZNF30, ZNF345, ZNF41, ZNF410, ZNF501,
ZNF540, ZNF573, ZNF608, ZNF621, ZNF638, ZNF687, ZNF75A, ZNF761, ZNF790, ZNF8, ZNF875
